Organism: Homo sapiens
Source: Harmonizome dataset GO Biological Process Annotations 2023
Set type: biological process
Association: gene-biological process associations from curated gene annotations
Measurement: association by literature curation

Genes (16):
- DHFR (dihydrofolate reductase)
- DHFR2 (dihydrofolate reductase 2)
- FPGS (folylpolyglutamate synthase)
- FTCD (formimidoyltransferase cyclodeaminase)
- GGH (gamma-glutamyl hydrolase)
- MTHFD1L (methylenetetrahydrofolate dehydrogenase (NADP+ dependent) 1 like)
- MTHFD2 (methylenetetrahydrofolate dehydrogenase (NADP+ dependent) 2, methenyltetrahydrofolate cyclohydrolase)
- MTHFD2L (methylenetetrahydrofolate dehydrogenase (NADP+ dependent) 2 like)
- MTHFS (methenyltetrahydrofolate synthetase)
- MTR (5-methyltetrahydrofolate-homocysteine methyltransferase)
- MTRR (5-methyltetrahydrofolate-homocysteine methyltransferase reductase)
- SHMT1 (serine hydroxymethyltransferase 1)
- SHMT2 (serine hydroxymethyltransferase 2)
- SLC19A1 (solute carrier family 19 member 1)
- SLC25A32 (solute carrier family 25 member 32)
- SLC46A1 (solute carrier family 46 member 1)

Set: folic acid-containing compound metabolic process
The chemical reactions and pathways involving a folic acid-containing compound, i.e. any of a group of heterocyclic compounds based on the pteroic acid skeleton conjugated with one or more L-glutamic acid or L-glutamate units. (Gene Ontology, GO_0006760)
Link: http://amigo.geneontology.org/amigo/term/GO_0006760
